# SSTR4

Organism: Homo sapiens
Source: Harmonizome dataset Pathway Commons Protein-Protein Interactions
Set type: interacting protein
Association: protein-protein associations from low-throughput or high-throughput protein-protein interaction data
Measurement: association by data aggregation

somatostatin receptor 4. Somatostatin acts at many sites to inhibit the release of many hormones and other secretory proteins. The biologic effects of somatostatin are probably mediated by a family of G protein-coupled receptors that are expressed in a tissue-specific manner. SSTR4 is a member of the superfamily of receptors having seven transmembrane segments and is expressed in highest levels in fetal and adult brain and lung. [provided by RefSeq, Jul 2008] (NCBI Entrez Gene Database, 6754)

Genes (11):
- CORT (cortistatin)
- GRK1 (G protein-coupled receptor kinase 1)
- GRK2 (G protein-coupled receptor kinase 2)
- GRK3 (G protein-coupled receptor kinase 3)
- GRK4 (G protein-coupled receptor kinase 4)
- GRK5 (G protein-coupled receptor kinase 5)
- GRK6 (G protein-coupled receptor kinase 6)
- GRK7 (G protein-coupled receptor kinase 7)
- HNF1A (HNF1 homeobox A)
- HNF4A (hepatocyte nuclear factor 4 alpha)
- SST (somatostatin)

Link: http://www.ncbi.nlm.nih.gov/gene/6754
